dorsal trunk growth, open tracheal system
Drosophila melanogaster, Gene Ontology annotations

Growth of epithelial tubes that originate from pits in an open tracheal system and grow towards each other to meet and form a continuous open tube called the dorsal trunk. The dorsal trunk extends from the anterior spiracle to the posterior spiracle of the larva and forms the main airway of the insect tracheal system.

Identifier: GO:0035001
Parent terms: is a developmental growth involved in morphogenesis; part of open tracheal system development
Aspect: biological process
Evidence codes: IMP mutant phenotype

Genes annotated directly (8):
- apn (apnoia): involved in, IMP PMID:30645584
- LanA (Laminin A): involved in, IMP PMID:9409675
- Mmp1 (Matrix metalloproteinase 1): involved in, IMP PMID:12530966
- mys (myospheroid): involved in, IMP PMID:9409675
- scb (scab): involved in, IMP PMID:9409675
- ttk (tramtrack): involved in, IMP PMID:17881489
- vari (varicose): involved in, IMP PMID:17603107
- verm (vermiform): involved in, IMP PMID:18428030
